Gene set: Vaccinia virus Ankara Kelch-like protein, modulator of inflammation
Species: Homo sapiens
Database: Enrichr library Virus-Host PPI P-HIPSTer 2020
Set type: human proteins that interact, or are predicted to interact, with a virus or viral protein
Resource: http://phipster.org/

Genes (179):
KLHL18, MSN, TP53, KLHL1, BTBD19, BCL6B, SANBR, KLHL14, KLHDC8A, ZBTB8B, UBC, STAT3, ZBTB1, B2M, ABTB1, UBD, ZBTB26, LZTR1, PATZ1, KBTBD8, ZBTB18, ZBTB43, KLHL42, KLHL12, EZR,
YWHAH, KBTBD6, KLHL5, APP, ZBTB2, KBTBD11, ZBTB12, ZBTB45, KLHL3, ZBTB35, PRKAA1, KBTBD7, KLHL8, ZBTB38, KLHDC8B, BTBD3, HSPA8, ATM, BACH2, CDK2, GRB2, NPM1, VHL, FN1, EP300,
KLHL38, KLHL13, YWHAE, KLHDC2, CUL1, ZBTB34, CCIN, GZF1, BTBD1, KLHL25, CSNK2A1, ZBTB20, STAT1, KLHDC1, KCTD21, KLHDC10, BACH1, HIC1, KLHDC4, SPOP, CD8A, NEDD8, ZBTB14, ZBTB46, ZBTB44,
NACC1, VCAM1, KBTBD13, KLHL33, HSPA5, ZBTB24, KLHL4, KLHL9, KLHL31, BTBD18, VHLL, ZBTB8A, KLHL6, RABEPK, FBXO42, SMAD3, IVNS1ABP, KCTD10, ZBTB16, YWHAB, TARS1, ZBTB40, BTBD17, SFN, BAG3,
ZBTB5, NACC2, KLHL10, KLHL7, VARS1, BTBD6, ZBTB7C, ARRB2, ZBTB4, KLHL30, BTBD8, KLHDC3, KLHL32, MEGF8, SQSTM1, KBTBD12, ZBTB3, KLHL27, KLHL22, ATRNL1, SPOPL, KLHL15, KLHL23, ZBTB17, ZBTB21,
ZBTB6, ISG15, MDM2, SUMO1, ZBTB22, KLHL17, ITGA4, YWHAQ, LGALS3BP, ZBTB37, ZBTB33, HSPA4, PFAS, ZBTB39, KLHL36, MKLN1, KEAP1, YWHAG, HIC2, ZBTB47, KLHL34, KLHL2, GAN, YWHAZ, PSMD1,
RCBTB2, BCL6, KLHL35, ZBTB25, KLHL41, KLHL21, SRPK2, SLX4, ZBTB9, SIRT1, KBTBD3, KBTBD2, MYNN, RAD23B, SUMO2, AHCY, KLHL26, BRCA1, KLHL20, KLHL29, KLHL40, ENC1, ZBTB42, RHOBTB1, HCFC1,
SRC, HCFC2, KLHL24, ZBTB7A
